cellular response to retinoic acid (GO:0071300)
Danio rerio, FishEnrichr library GO Biological Process GeneRIF Predicted zscore

Set type: genes predicted for the term from their co-expression with genes already linked to it

Genes (68):
- ahr2 (aryl hydrocarbon receptor 2)
- ak2 (adenylate kinase 2)
- aqp3a (aquaporin 3a)
- ar (androgen receptor)
- bbs1 (Bardet-Biedl syndrome 1)
- cav1 (caveolin 1)
- cavin1b (caveolae associated protein 1b)
- cbfb (core-binding factor subunit beta)
- cd2ap (CD2 associated protein)
- cd79a (CD79a molecule, immunoglobulin-associated alpha)
- cldnb (claudin b)
- ctsk (cathepsin K)
- cxcl11.8 (C-X-C motif chemokine ligand 11, tandem duplicate 8)
- cxcl18b (chemokine (C-X-C motif) ligand 18b)
- enpp1 (ectonucleotide pyrophosphatase/phosphodiesterase 1)
- flna (filamin A, alpha (actin binding protein 280))
- gadd45aa (growth arrest and DNA damage inducible alpha a)
- gna12a (G protein subunit alpha 12a)
- grna (granulin a)
- ifi30a (IFI30 lysosomal thiol reductase a)
- il6st (interleukin 6 cytokine family signal transduce)
- inpp5d (inositol polyphosphate-5-phosphatase D)
- irf3 (interferon regulatory factor 3)
- irf7 (interferon regulatory factor 7)
- irf8 (interferon regulatory factor 8)
- jak2a (Janus kinase 2a)
- lyn (LYN proto-oncogene, Src family tyrosine kinase)
- mafba (MAF bZIP transcription factor Ba)
- mmp14b (matrix metallopeptidase 14b (membrane-inserted))
- mmp9 (matrix metallopeptidase 9)
- myb (MYB proto-oncogene, transcription factor)
- myo1cb (myosin Ic, paralog b)
- naca (nascent polypeptide associated complex subunit alpha)
- nherf1a (NHERF family PDZ scaffold protein 1a)
- nme2a (NME/NM23 nucleoside diphosphate kinase 2a)
- nme2b.1 (NME/NM23 nucleoside diphosphate kinase 2b, tandem duplicate 1)
- nr1h3 (nuclear receptor subfamily 1, group H, member 3)
- optn (optineurin)
- pdgfrb (platelet-derived growth factor receptor, beta polypeptide)
- piezo1 (piezo type mechanosensitive ion channel component 1 (Er blood group))
- pkd2 (polycystic kidney disease 2)
- pkz (protein kinase containing Z-DNA binding domains)
- polr1c (RNA polymerase I and III subunit C)
- ponzr1 (plac8 onzin related protein 1)
- prnpa (prion protein a (Kanno blood group))
- ptpn6 (protein tyrosine phosphatase non-receptor type 6)
- ptpn9a (protein tyrosine phosphatase non-receptor type 9a)
- rac2 (Rac family small GTPase 2)
- rgs2 (regulator of G protein signaling 2)
- rnf213a (ring finger protein 213a)
- rpl22l1 (ribosomal protein L22-like 1)
- rpl3 (ribosomal protein L3)
- rpl5a (ribosomal protein L5a)
- runx1 (RUNX family transcription factor 1)
- runx3 (RUNX family transcription factor 3)
- slc20a1b (solute carrier family 20 member 1b)
- smad3b (SMAD family member 3b)
- snx5 (sorting nexin 5)
- socs1a (suppressor of cytokine signaling 1a)
- sting1 (stimulator of interferon response cGAMP interactor 1)
- tet1 (tet methylcytosine dioxygenase 1)
- tgfb1a (transforming growth factor, beta 1a)
- tnfrsf1a (tumor necrosis factor receptor superfamily, member 1a)
- trpv1 (transient receptor potential cation channel, subfamily V, member 1)
- tspan36 (tetraspanin 36)
- wasb (WASP actin nucleation promoting factor b)
- wt1a (WT1 transcription factor a)
- zap70 (zeta chain of T cell receptor associated protein kinase 70)
